threonine-type endopeptidase activity
Saccharomyces cerevisiae S288C, Gene Ontology annotations

Catalysis of the hydrolysis of internal peptide bonds in a polypeptide chain by a mechanism in which the hydroxyl group of a threonine residue at the active center acts as a nucleophile.

Identifier: GO:0004298
Synonyms: threonine endopeptidase activity
Parent terms: is a endopeptidase activity; is a threonine-type peptidase activity
Aspect: molecular function
Evidence codes: IDA direct assay; IEA electronic annotation

Genes annotated directly (3):
- PRE2 (proteasome core particle subunit beta 5): enables, IEA
- PRE3 (proteasome core particle subunit beta 1): enables, IEA
- PUP1 (proteasome core particle subunit beta 2): enables, IEA

Complexes and other annotated entities (1):
- 26S proteasome complex: enables, IDA PMID:19029916
